# CUCCAUU

Organism: Sus scrofa
Source: miEAA, miRBase Seed family mature

microRNAs (1):
- ssc-miR-136-5p
